Gene set: Familial interstitial fibrosis
Species: Homo sapiens
Database: Enrichr library Rare Diseases GeneRIF ARCHS4 Predictions
Set type: genes associated with a disease
Resource: https://www.ncbi.nlm.nih.gov/gene/about-generif

Genes (200):
ABCC1, ACTN1, ACTN4, ADAM9, ADGRA2, ADGRF5, AFAP1, AHNAK, ANKRD52, ANO6, ANXA11, APLP2, ARHGAP31, ARHGEF11, ARHGEF17, ATP2A2, ATP2B4, BCL9L, BMP1, CAPN2, CAPNS1, CAST, CAV1, CAVIN1, CCDC9B,
CCN1, CD151, CD59, CDC42BPB, CDC50A, CENPB, CHMP4B, CHPF2, CKAP4, CLIC4, CNOT12, COL16A1, COL5A1, COL6A1, COL6A2, COL6A3, CREB3L1, CRIM1, CTNNA1, CTNND1, CUEDC1, DDR2, ECE1, EFEMP2, EHBP1L1,
EHD2, EMP1, EPAS1, EVC, EXT1, FBN1, FKBP10, FKBP9, FLII, FLNA, FLNB, FN1, FNDC3B, FOSL2, FRMD6, FSTL1, FURIN, GAA, GALNT10, GAS6, GNG12, GNS, GPC1, GPR107, GRN,
H6PD, HDLBP, HEG1, IGF2R, IGFBP4, IL13RA1, INF2, INPPL1, ITGA2, ITGB1, ITGB5, ITPR3, ITPRIPL2, JCAD, KANK2, KIF13A, KIF1C, KIFC3, KIRREL1, LAMB1, LAMB2, LAMC1, LAMP1, LASP1, LMNA,
LMO7, LOXL2, LRP1, LRP10, LTBP2, MAFK, MAP3K6, MAP4, MAPKAPK2, MGAT1, MGAT4B, MICAL2, MINK1, MMP14, MPRIP, MRC2, MVP, MXRA8, MYH9, MYO1C, MYO1E, MYOF, NCOR2, NDST1, NEK7,
NFE2L1, NIBAN2, NOTCH2, NT5E, NTN4, NUCB1, OSMR, PALM2AKAP2, PARVA, PDGFRB, PIEZO1, PLEKHM2, PLOD1, PLXNB2, PLXND1, PNPLA6, POFUT2, PPARD, PVR, PXDC1, PXN, RAB11FIP5, RPS6KA2, RRAS, RRBP1,
SASH1, SBNO2, SDC4, SDF4, SEC61A1, SELENON, SFTPB, SFXN3, SGMS2, SH3PXD2A, SHC1, SLC12A4, SLC16A3, SLC34A2, SLC39A13, SLC39A7, SMTN, SNX33, SNX9, SPSB1, SPTBN1, SQSTM1, SUPT6H, TAOK2, TBC1D2,
TBC1D2B, TEAD1, TFE3, TGFBR2, TGOLN2, THBS1, TIMP2, TLN1, TMBIM1, TMEM127, TMEM63B, TNS1, TNS3, TPCN1, TPM4, TRAM2, TRIM8, TRIO, TRIP10, TSPAN4, VASN, WDR1, ZDHHC5, ZDHHC7, ZSWIM8
